Organism: Homo sapiens
Source: Enrichr library Orphanet Augmented 2021
Set type: genes associated with a disease
Resource: http://www.orphadata.org/

Genes (101):
- ABCC6P2 (ATP binding cassette subfamily C member 6 pseudogene 2)
- SLC26A3 (solute carrier family 26 member 3)
- GUCA2B (guanylate cyclase activator 2B)
- TMEM82 (transmembrane protein 82)
- TM4SF4 (transmembrane 4 L six family member 4)
- AMBP (alpha-1-microglobulin/bikunin precursor)
- ALDOB (aldolase, fructose-bisphosphate B)
- ADGRG7 (adhesion G protein-coupled receptor G7)
- PCK1 (phosphoenolpyruvate carboxykinase 1)
- GLOD5 (glyoxalase domain containing 5)
- ABCG8 (ATP binding cassette subfamily G member 8)
- ENTPD8 (ectonucleoside triphosphate diphosphohydrolase 8)
- HNF4A (hepatocyte nuclear factor 4 alpha)
- UGT2A3 (UDP glucuronosyltransferase family 2 member A3)
- GJB1 (gap junction protein beta 1)
- GOLT1A (golgi transport 1A)
- APOA1 (apolipoprotein A1)
- C2orf72 (chromosome 2 open reading frame 72)
- OTC (ornithine transcarbamylase)
- UGT2B10 (UDP glucuronosyltransferase family 2 member B10)
- LGALS4 (galectin 4)
- NR1I2 (nuclear receptor subfamily 1 group I member 2)
- HABP2 (hyaluronan binding protein 2)
- APOC3 (apolipoprotein C3)
- SLC17A1 (solute carrier family 17 member 1)
- AKR7A3 (aldo-keto reductase family 7 member A3)
- MTND4P20 (MT-ND4 pseudogene 20)
- PRAP1 (proline rich acidic protein 1)
- SCGN (secretagogin, EF-hand calcium binding protein)
- TSPAN8 (tetraspanin 8)
- APOH (apolipoprotein H)
- MOGAT2 (monoacylglycerol O-acyltransferase 2)
- ABCC6P1 (ATP binding cassette subfamily C member 6 pseudogene 1)
- FOXA2 (forkhead box A2)
- PRODH2 (proline dehydrogenase 2)
- GSTA2 (glutathione S-transferase alpha 2)
- NAT2 (N-acetyltransferase 2)
- SGK2 (serum/glucocorticoid regulated kinase 2)
- UGT2B7 (UDP glucuronosyltransferase family 2 member B7)
- KIF12 (kinesin family member 12)
- TOX3 (TOX high mobility group box family member 3)
- MUC13 (mucin 13, cell surface associated)
- MTTP (microsomal triglyceride transfer protein)
- APOA4 (apolipoprotein A4)
- SLC13A2 (solute carrier family 13 member 2)
- GC (GC vitamin D binding protein)
- TM4SF5 (transmembrane 4 L six family member 5)
- FGB (fibrinogen beta chain)
- CDHR2 (cadherin related family member 2)
- FGA (fibrinogen alpha chain)
- CLRN3 (clarin 3)
- LRRC31 (leucine rich repeat containing 31)
- HNF4G (hepatocyte nuclear factor 4 gamma)
- SERPINA4 (serpin family A member 4)
- SEMA4G (semaphorin 4G)
- NPC1L1 (NPC1 like intracellular cholesterol transporter 1)
- CLDN3 (claudin 3)
- KRT20 (keratin 20)
- HMGCS2 (3-hydroxy-3-methylglutaryl-CoA synthase 2)
- ALB (albumin)
- PRR15L (proline rich 15 like)
- ADH6 (alcohol dehydrogenase 6 (class V))
- A1CF (APOBEC1 complementation factor)
- PLA2G12B (phospholipase A2 group XIIB)
- SERPINA7 (serpin family A member 7)
- SLC2A2 (solute carrier family 2 member 2)
- CYP2C18 (cytochrome P450 family 2 subfamily C member 18)
- GSTA1 (glutathione S-transferase alpha 1)
- PHGR1 (proline, histidine and glycine rich 1)
- HNF1A (HNF1 homeobox A)
- CLDN2 (claudin 2)
- SLC6A19 (solute carrier family 6 member 19)
- CREB3L3 (cAMP responsive element binding protein 3 like 3)
- HGD (homogentisate 1,2-dioxygenase)
- UGT2B15 (UDP glucuronosyltransferase family 2 member B15)
- FGL1 (fibrinogen like 1)
- SI (sucrase-isomaltase)
- C3orf85 (chromosome 3 open reading frame 85)
- DDC (dopa decarboxylase)
- TTR (transthyretin)
- F11 (coagulation factor XI)
- GBA3 (glucosylceramidase beta 3 (gene/pseudogene))
- EPS8L3 (EPS8 signaling adaptor L3)
- ACE2 (angiotensin converting enzyme 2)
- NR1H4 (nuclear receptor subfamily 1 group H member 4)
- FABP1 (fatty acid binding protein 1)
- ISX (intestine specific homeobox)
- GUCA2A (guanylate cyclase activator 2A)
- SERPINA6 (serpin family A member 6)
- SLC39A5 (solute carrier family 39 member 5)
- SLC17A4 (solute carrier family 17 member 4)
- RNF186 (ring finger protein 186)
- HNF1B (HNF1 homeobox B)
- IHH (Indian hedgehog signaling molecule)
- USH1C (USH1 protein network component harmonin)
- CDHR5 (cadherin related family member 5)
- SMLR1 (small leucine rich protein 1)
- TRIM15 (tripartite motif containing 15)
- NR0B2 (nuclear receptor subfamily 0 group B member 2)
- CYP2C19 (cytochrome P450 family 2 subfamily C member 19)
- FOXA3 (forkhead box A3)

Gene list: Aromatic L-amino acid decarboxylase deficiency ORPHA:35708
